# methionine adenosyltransferase complex

Organism: Canis lupus familiaris
Source: Gene Ontology annotations
Aspect: cellular component
Evidence codes: IBA biological aspect of ancestor; IEA electronic annotation

A multimeric enzyme complex composed of variable numbers of catalytic alpha subunits, and noncatalytic beta subunits. The beta subunits are believed to have a regulatory function. The enzyme complex catalyzes the synthesis of S-adenosylmethionine (AdoMet), which is the major methyl group donor, participating in the methylation of proteins, DNA, RNA, phospholipids, and other small molecules.

Genes annotated directly (2):
- MAT2B (methionine adenosyltransferase 2B): part of, IBA; IEA
- MAT2A (methionine adenosyltransferase 2A): part of, IBA; IEA

Identifier: GO:0048269
Synonyms: MAT complex
Parent terms: is a intracellular protein-containing complex; is a transferase complex
